Organism: Xenopus laevis
Source: Alliance of Genome Resources disease annotations
Evidence codes: IEA electronic annotation

Associated genes (2):
- cldn14.L (claudin 14 L homeolog): implicated via orthology, IEA based on CLDN14 (Hsa)
- cldn14.S (claudin 14 S homeolog): implicated via orthology, IEA based on CLDN14 (Hsa)

Disease: autosomal recessive nonsyndromic deafness 29
An autosomal recessive nonsyndromic deafness that is characterized by prelingual onset with severe to profound, stable hearing loss and has material basis in mutation in the CLDN14 gene on chromosome 21q22.
Identifier: DOID:0110487
Synonyms: autosomal recessive deafness 29; AUTOSOMAL RECESSIVE NONSYNDROMIC HEARING LOSS 29; CLDN14-RELATED CONDITION; DFNB29
Parent terms: is a autosomal recessive nonsyndromic deafness
